# cytotoxic T cell pyroptotic cell death

Organism: Sus scrofa
Source: Gene Ontology annotations
Aspect: biological process
Evidence codes: IEA electronic annotation

A pyroptotic cell death process that occurs in a cytotoxic T cell.

Genes annotated directly (1):
- GZMA (granzyme A): involved in, IEA

Identifier: GO:1902483
Parent terms: is a pyroptotic cell death
